Transcription factor: Irf4 (interferon regulatory factor 4)
Species: Mus musculus
Database: DoRothEA
Confidence scale: A (highest, curated) to E (lowest, predicted from motifs or co-expression)

Confidence C, positive mode of regulation (65):
Aff1, Ahcyl2, Arhgap24, Blk, Cast, Ccdc88c, Cdyl, Cflar, Ciita, Ctnnd2, Ctsc, Cyth1, Cytip, Dgkg, Dis3l2, Dock10, Elf4, Elmo1, Ern1, Fcer2a, Fcrl5, Gdi2, Gramd2b, Igf1r, Ikzf1,
Ikzf3, Il16, Itgb7, Jak1, Jarid2, Kalrn, Kbtbd8, Klhl6, Ksr1, Lpp, Mgll, Nfkbiz, Niban1, Nlrc5, Osbpl3, Pbx1, Peak1, Piezo2, Pik3ap1, Plxnc1, Pou2af1, Ppp2r5c, Ptk2b, Rabgap1l, Rapgef6,
Rhoh, Rtn4, Samd4, Slamf7, Smarca2, Smg6, Sorbs1, Sorl1, Sp100, Tcf4, Tenm2, Tenm4, Txndc11, Zeb1, Zfp365
